GO term: cellular response to bile acid
Species: Rattus norvegicus
Database: Gene Ontology annotations
Description: Any process that results in a change in state or activity of a cell (in terms of movement, secretion, enzyme production, gene expression, etc.) as a result of a bile acid stimulus.
Identifier: GO:1903413
Parent terms: is a cellular response to lipid; is a cellular response to oxygen-containing compound; is a response to bile acid
Aspect: biological process
Evidence codes: IDA direct assay; IEA electronic annotation; IEP expression pattern; ISO sequence orthology; ISS sequence or structural similarity

Genes annotated directly (6):
- Kcnmb1 (potassium calcium-activated channel subfamily M regulatory beta subunit 1): involved in, IDA PMID:22123969
- Gpbar1 (G protein-coupled bile acid receptor 1): involved in, IEA; ISO
- Hamp (hepcidin antimicrobial peptide): involved in, IEP PMID:19652645
- Abcb4 (ATP binding cassette subfamily B member 4): involved in, ISS; ISO
- Dgkq (diacylglycerol kinase, theta): involved in, ISO
- Nr1h4 (nuclear receptor subfamily 1, group H, member 4): involved in, IDA PMID:10334992; IEA; ISO
